# ZNF34 (zinc finger protein 34)

Organism: Homo sapiens
Source: ChEA3 tissue library, prostate
Content: genes co-expressed with the factor in samples of this tissue

Co-expressed genes (300):
ZHX1-C8orf76, PKD2L1, DNAAF11, VIP, PSME1, CASR, RARRES2, EGFL7, AURKC, HAND1, COX7A2, TREM2, TBX20, ATOX1, RNF130, RNF25, FABP4, AC002985.3, RP3-369A17.6, TSNAXIP1, RIT2, CHURC1-FNTB, KRT83, SNCG, CTD-2587H24.4,
RHOXF1, NT5C3AP1, CES5A, CIDEA, BIRC7, TSKS, TNNI2, KAT5, ZNF212, SEL1L2, PSD, DEFB124, ZIM2, MYOZ1, XPNPEP2, HCST, RP11-578F21.6, RIBC1, S100A6, SLC39A12, FXYD6-FXYD2, LGALS12, SLC5A7, PPP1R14A, VPS37D,
CTD-2026G22.1, TH, CTD-2528L19.4, HAS1, EGFL6, RP5-874C20.8, NYAP1, UQCRC1, CRB2, PRIMPOL, ODAD4, COX7A1, CD81, TOP1MT, WASHC3, USP39, FOLR2, INTS9, IL13, CES1P1, SPINK4, DYNC1I1, BTBD16, ARPC4-TTLL3, NSMCE1,
CEACAM21, CATSPER3, MYL6, GFRA2, PIP4P2, SH3GL1P3, SLN, ZNF622, ANGPTL5, ZFP2, ZNF143, MROH2A, MAMSTR, REM1, HELQ, THPO, TMEM176B, TMCO6, TNNT3, CHCHD6, GNA14, HSPA12B, PTGS1, NPAS1, ZMAT2,
RBM34, CH17-224D4.2, STYXL1, ZNF775, ZCWPW1, AC084219.2, SYN1, IGLV8-61, PKIG, LENG1, THYN1, UBE2M, KIF25, TULP2, WDR49, GAP43, RP11-343C2.11, DYRK4, GSTM1, GFRA3, TAC1, SNX31, SLC13A2, GET3, AC002310.11,
LRRC23, ART5, RRP36, TCEA2, SNRPD2, AC068533.7, GLT1D1, ELP3, RAB3IL1, OCEL1, BCO1, NR1H4, ADGRB3, ZNF833P, RASGEF1C, ZNF454, SHD, AC008074.1, PDK2, CTSF, DRC10, RP11-244E17.1, SNTA1, HCN2, DNAAF19,
EVPLL, PRMT1, VDAC3, ZNF202, PPM1M, HTRA1, COLEC10, ALKBH3, RTF2, SMIM26, SAAL1, GGTA1P, TMEM258, INMT-MINDY4, WDR25, ATP13A4, LY86, LAMTOR2, PTPRA, SLC35D2, TRMT61B, NTHL1, STUB1, CASTOR1, CAT,
EBF3, ABHD6, RP11-467H10.1, PPP1R36, MRPS22, PRDX5, CLU, SPAG7, PKHD1L1, PCOLCE, DDX41, ZNF653, NRBP1, NUBP1, RPL28, TFPT, PPP1R35, TEX264, SPDYE17, EIF1, RP1-13D10.2, PEX11G, C8orf48, ASS1P12, PMF1-BGLAP,
RTN2, MAPRE3, ZNF222, RPSAP47, NHEJ1, PMM1, RUNDC3B, TMEM219, KLHL13, TTLL1, CSNK1A1P1, RP3-395C13.1, PLAAT5, NCAPH2, SPIN2B, UQCR10, POP5, PARP16, AUP1, MTM1, GPX4, SLC6A12, GAL3ST1, SUGCT, PARD6A,
TRAPPC1, KCNIP1, RSPO2, VASP, BLVRB, RPSAP9, SCAMP3, CCDC178, LGI4, FIS1, TRPA1, IMMT, RHOA, BATF, TRBV28, MTIF3, DBN1, IL11RA, SLC2A8, RPL29P19, ATP5MF-PTCD1, SIT1, IL34, RIOK2, CDK20,
LRRIQ4, ELL3, TYROBP, AOC4P, ZBTB49, ADCY8, SLC25A12, DCTN2, RAD23A, PQBP1, RP11-15K19.2, CCDC124, GSTK1, FAM50A, HMGN3, CAMLG, AF186192.5, LRRC73, LARP7, GTF2IRD1P1, NAALADL1, MRPL39, CCDC167, MTERF3, HS3ST6,
AIMP1, UFSP2, KDM1B, MTCP1, MCCD1, ALAS1, CUTC, GTF2A1L, SCG5, PEX3, SGF29, KCNJ12, SLC29A1, BTN2A3P, CCDC61, GPIHBP1, RFXANK, SLC9B2, TOR1AIP1, RUFY1, INTS8, SAT2, ZNF77, BCCIP, PRPH
